# regulation of atrial cardiac muscle cell action potential

Organism: Rattus norvegicus
Source: Gene Ontology annotations
Aspect: biological process
Evidence codes: IEA electronic annotation; ISO sequence orthology

Any process that modulates the frequency, rate or extent of action potential creation, propagation or termination in an atrial cardiac muscle cell contributing to the regulation of its contraction. This typically occurs via modulation of the activity or expression of voltage-gated ion channels.

Genes annotated directly (3):
- Ank2 (ankyrin 2): involved in, IEA; ISO
- Gja5 (gap junction protein, alpha 5): involved in, IEA; ISO
- Ryr2 (ryanodine receptor 2): involved in, IEA; ISO

Further genes annotated to more specific terms (1):
Trpm4

Identifier: GO:0098910
Parent terms: is a regulation of cardiac muscle cell contraction; is a regulation of cardiac muscle cell action potential; is a regulation of cardiac conduction
Regulates: regulates atrial cardiac muscle cell action potential
Child terms with annotated genes: positive regulation of atrial cardiac muscle cell action potential (1)
